Organism: Macaca mulatta
Source: Gene Ontology annotations
Aspect: biological process
Evidence codes: IEA electronic annotation

Genes annotated directly (1):
- TRAF3IP2 (TRAF3 interacting protein 2): involved in, IEA

GO term: eosinophil homeostasis
The process of regulating the proliferation and elimination of eosinophils such that the total number of eosinophils within a whole or part of an organism is stable over time in the absence of an outside stimulus.
Identifier: GO:1990959
Synonyms: eosinocyte homeostasis; eosinophilic granulocyte homeostasis; eosinophilic leucocyte homeostasis; eosinophilic leukocyte homeostasis
Parent terms: is a leukocyte homeostasis; is a myeloid cell homeostasis
